# Abnormal Macrophage Differentiation MP:0008113

Organism: Mus musculus
Source: Enrichr library MGI Mammalian Phenotype Level 4 2024
Set type: genes associated with a phenotype
Resource: http://www.informatics.jax.org/

Genes (9):
Mmd, Ikzf1, Csf1r, Cd82, C1qtnf4, Spi1, Rb1, Epsti1, Msmp
